GO term: positive regulation of secretory granule organization
Species: Rattus norvegicus
Database: Gene Ontology annotations
Description: Any process that activates or increases the frequency, rate or extent of secretory granule organization.
Identifier: GO:1904411
Synonyms: positive regulation of secretory granule organisation; up regulation of secretory granule organisation; up regulation of secretory granule organization; up-regulation of secretory granule organisation; up-regulation of secretory granule organization; upregulation of secretory granule organisation
Parent terms: is a positive regulation of organelle organization; is a regulation of secretory granule organization
Regulates: positively regulates secretory granule organization
Aspect: biological process
Evidence codes: IMP mutant phenotype

Genes annotated directly (3):
- Abcg1 (ATP binding cassette subfamily G member 1): involved in, IMP PMID:29540530
- Osbp (oxysterol binding protein): involved in, IMP PMID:29540530
- Ptbp1 (polypyrimidine tract binding protein 1): involved in, IMP PMID:15039777
